PMC8507136-12935 2021 2224 MOESM5 ESM.xlsx-CREB1 Downregulated RRHO list-Unnamed 36 CREB1
Homo sapiens, Enrichr library Rummagene transcription factors

Study: PMC8507136
Set type: gene sets mined from supplementary tables of open-access papers
Resource: https://rummagene.com/

Genes (48):
ABCB6, ACTC1, BATF3, CADM1, CD83, CDKN1C, CHL1, CLIC3, CREM, CXCR5, DMBT1, DYNLT4, ENO3, EPS8L3, FGFBP1, FGFR4, FOXQ1, GALNS, GLDC, GLUL, GNG7, GPR37, GTPBP6, HYAL2, IFFO1,
IGFBP4, KCNJ12, KCNJ18, KLC3, LPL, LRRC38, LY6D, MAFA, MAMDC4, MAP1A, MLC1, MMP17, MMP23B, MVD, NKX3-2, NRG2, OLFM1, OSGIN1, PTGS1, SMIM11, SPINT1, TH, TM4SF20
